Organism: Canis lupus familiaris
Source: Gene Ontology annotations
Aspect: molecular function
Evidence codes: IEA electronic annotation

Genes annotated directly (1):
- GAMT: enables, IEA

GO term: guanidinoacetate N-methyltransferase activity
Catalysis of the reaction: S-adenosyl-L-methionine + guanidinoacetate = S-adenosyl-L-homocysteine + creatine + H+.
Identifier: GO:0030731
Parent terms: is a S-adenosylmethionine-dependent methyltransferase activity
